MP_INCREASED_GROWTH_HORMONE_LEVEL
Mus musculus, MSigDB 2026.2.Mm, Mammalian Phenotype Ontology

greater than the expected concentration of the hormone that promotes body growth, fat mobilization, and inhibition of glucose utilization

Exact source: MP:0005137

Members (19):
Lmna, Ghr, Igf1, Drd2, Adrm1, Foxa1, Ggt1, Leap2, Npy2r, Stat5b, Htr2c, Hnf1a, Fgf21, Cort, Mex3c, Sst, Zmpste24, Dmd, Cpe
